Organism: Candida dubliniensis CD36
Source: Gene Ontology annotations
Aspect: biological process
Evidence codes: IEA electronic annotation

Genes annotated directly (2):
- CNH1 (Cnh1p): acts upstream of or within, IEA
- NHX1 (bifunctional K:H/Na:H antiporter): acts upstream of or within, IEA

GO term: sodium ion transport
The directed movement of sodium ions (Na+) into, out of or within a cell, or between cells, by means of some agent such as a transporter or pore.
Identifier: GO:0006814
Synonyms: sodium transport
Parent terms: is a metal ion transport
